9-cis-Retinal
Homo sapiens, Harmonizome dataset MW Enzyme Metabolite Associations

A retinal in which the double bond at position 9 has cis configuration, whilst the remaining acyclic double bonds have trans configuration. (Chemical Entities of Biological Interest Ontology, CHEBI_78273)

Link: https://www.kegg.jp/entry/C16681
Set type: metabolite
Association: protein-metabolite associations from low-throughput or high-throughput metabolomics studies
Measurement: association by data aggregation

Genes (8):
- ALDH1A3 (aldehyde dehydrogenase 1 family member A3)
- ALDH1A1 (aldehyde dehydrogenase 1 family member A1)
- AOX1 (aldehyde oxidase 1)
- ALDH1A2 (aldehyde dehydrogenase 1 family member A2)
- DHRS4 (dehydrogenase/reductase 4)
- RDH12 (retinol dehydrogenase 12)
- RDH5 (retinol dehydrogenase 5)
- RDH11 (retinol dehydrogenase 11)
